Gene set: GOBP_REGULATION_OF_MICROTUBULE_BASED_MOVEMENT
Species: Homo sapiens
Database: MSigDB 2026.2.Hs, GO biological process
Description: regulation of microtubule-based movement
Exact source: GO:0060632

Members (61):
DNAH11, CCR6, CATSPER1, IGBP1, STK11, EPPIN, CFAP69, BBS2, CYB5D1, HDAC6, ADAM7, TAC1, SEMG2, CFAP20, TACR1, MAPT, CCDC40, HAP1, GRK2, TEX101, ODAD2, CLXN, RUFY3, RNASE10, FEZ1,
TTLL6, CFAP298, TAC4, SEMG1, GAS2L2, TAC3, MKKS, APC, CCDC39, BBS1, DRC2, TPPP2, DYNLT2B, MAP2, DEFB1, TACR3, TRIM46, KIF9, CFAP43, FNTB, BBS4, PRDM14, TACR2, RUFY4, TRIM58,
BORCS5, IRGC, CFAP206, DNAAF1, MAP4, IQCF1, TTC21B, FNTA, LAMP1, DRC1, PGAM4
